# 3-methylglutaconic aciduria type 8

Organism: Danio rerio
Source: Alliance of Genome Resources disease annotations
Evidence codes: IEA electronic annotation

A 3-methylglutaconic aciduria that has material basis in homozygous mutation in the HTRA2 gene on chromosome 2p13.1.

Associated genes (8):
- htra2-4 (HtrA serine peptidase 2-4): implicated via orthology, IEA based on HTRA2 (Hsa)
- htra2-10 (HtrA serine peptidase 2-10): implicated via orthology, IEA based on HTRA2 (Hsa)
- htra2-3 (HtrA serine peptidase 2-3): implicated via orthology, IEA based on HTRA2 (Hsa)
- si:busm1-sl7.7 (si:busm1-sl7.7): implicated via orthology, IEA based on HTRA2 (Hsa)
- htra2-14 (HtrA serine peptidase 2-14): implicated via orthology, IEA based on HTRA2 (Hsa)
- si:dkey-10b15.8 (si:dkey-10b15.8): implicated via orthology, IEA based on HTRA2 (Hsa)
- htra2-7 (HtrA serine peptidase 2-7): implicated via orthology, IEA based on HTRA2 (Hsa)
- htra2-6 (HtrA serine peptidase 2-6): implicated via orthology, IEA based on HTRA2 (Hsa)

Identifier: DOID:0070000
Synonyms: 3-methylglutaconic aciduria type VIII; 3-methylglutaconic aciduria type VIII, MGCA8; MGCA8
Parent terms: is a autosomal recessive disease; is a 3-methylglutaconic aciduria
